Disease: mitochondrial complex V (ATP synthase) deficiency nuclear type 2
Species: Caenorhabditis elegans
Database: Alliance of Genome Resources disease annotations
Description: A mitochondrial complex V (ATP synthase) deficiency that has material basis in mutation in the TMEM70 gene on chromosome 8q21.
Identifier: DOID:0060331
Synonyms: MC5DN2; mitochondrial complex V (ATP synthase) deficiency, TMEM70 type; neonatal mitochondrial encephalocardiomyopathy due to ATP synthase deficiency; nuclearly-encoded mitochondrial complex V (ATP synthase) deficiency 2
Parent terms: is a mitochondrial complex V (ATP synthase) deficiency; is a mitochondrial encephalomyopathy
Evidence codes: IEA electronic annotation

Associated genes (1):
- F32D8.5 (Transmembrane protein 70 homolog, mitochondrial): implicated via orthology, IEA based on TMEM70 (Hsa)
